# ubiquitin ligase inhibitor activity

Organism: Gallus gallus
Source: Gene Ontology annotations
Aspect: molecular function
Evidence codes: IBA biological aspect of ancestor; IEA electronic annotation

Binds to and stops, prevents or reduces the activity of a ubiquitin ligase.

Genes annotated directly (2):
- FBXO43 (F-box protein 43): enables, IBA
- FBXO5 (F-box protein 5): enables, IBA; IEA

Genes annotated directly: enables, IEA (6):
- HTRA2 (HtrA serine peptidase 2)
- RPL23 (ribosomal protein L23)
- RPL37 (ribosomal protein L37)
- RPL5 (ribosomal protein L5)
- RPS20 (ribosomal protein S20)
- RPS7 (ribosomal protein S7)

Identifier: GO:1990948
Parent terms: is a ubiquitin-protein transferase inhibitor activity
